Gene set: testis (part 1 of 2)
Species: Homo sapiens
Database: Harmonizome dataset TISSUES Experimental Tissue Protein Expression Evidence Scores
Description: A typically paired male reproductive gland that produces sperm and that in most mammals is contained within the scrotum at sexual maturity. (BRENDA Tissue and Enzyme Source Ontology, BTO_0001363)
Set type: tissue
Association: protein-tissue associations by integrating evidence from experimental studies
Measurement: association by data aggregation

Genes (4319):
EEF1A1, NRIP1, VHL, HSPG2, CLTCL1, SPTBN2, PRPF8, TXNL4A, FLNB, FLNC, EXOC5, ITIH1, VCL, UTRN, GPI, SLC20A1, COPRS, KTN1, NHERF4, NCF1, HUWE1, PAICS, SUPT6H, NFE2L1, AHNAK,
CLTC, SACS, RPL11, CALM2, CALM1, DMRTB1, LPCAT3, TAGLN, SEC61A1, GGA1, COL14A1, DENND2B, STS, MTCH2, DRC7, SMPD4, ENO1, MCL1, ODC1, PLA2G6, GHITM, MAP1S, PCNA, ILF3, ILF2,
PPT1, G3BP1, MGA, SAMD4A, SAMD4B, CDC42EP4, NUCKS1, XRCC5, XRCC6, ELAC2, FTL, KLHDC2, KLHDC3, MMS19, ACTN1, ACTN4, GDI2, GDI1, PDXK, IQCN, KLHL10, AZIN1, KCTD19, TUBA1B, TUBA1A,
POMT1, NPLOC4, CALR, CALU, NUP62, DCN, PPP6C, RFPL4A, ISYNA1, SLC38A2, YBX3, YBX2, NCOA4, UBA52, HNRNPA1, HSPD1, TPI1, UBA1, GLUL, NT5C1B, RPGRIP1, NACA, USP10, USP11, SUPT5H,
FXR1, STRAP, KIFC3, YWHAQ, YWHAB, YWHAE, DOCK1, ACSBG2, PPIA, NAA50, RRM2, RRM1, DCTN1, RAN, GOLGB1, SNRNP200, PRR30, IFNB1, YY1AP1, FDFT1, CARHSP1, TTC12, WBP2, COL6A2, MORF4,
DDX24, SHARPIN, CHKB, AP2B1, LTA4H, MROH7, NUP155, SERPINA4, SERPINA5, BUB1, NASP, CLDND1, RIC8A, PHF8, PHF7, CHMP1A, TMBIM6, GLG1, ODF2, TMSB4X, CDKN3, WDR6, WDR1, IRGC, CBX3,
PFKP, PFKM, SSR1, PGK2, PGK1, CKAP2, CKAP5, OS9, DNAAF8, TMED4, HNRNPU, HNRNPK, HNRNPC, HNRNPF, SPATA6, SPATA4, GART, GARS1, EWSR1, SERINC1, SERINC3, PINK1, DCAF6, DCAF5, OAZ2,
OAZ1, EEF1G, RPL9, RPL6, RPL4, RPL5, RPL3, SCD, TMEM69, RPL7, PRM1, PRM2, PDXDC1, MIEF1, WDR48, MKRN1, MKRN2, PBK, PCYT2, PHGDH, PTGES3, MTREX, EPRS1, NUP214, TPGS2,
RNFT1, DGCR2, MTFR1, HSPA1A, LAPTM4A, LAPTM4B, GPBP1, MAT2A, RACK1, FTH1, TNXB, TNXA, BSCL2, PRKCSH, PSMD1, PSMD3, PSMD2, DKK3, TUBB, HDAC6, PI4KAP2, CTNNA1, RSL1D1, PTTG1IP, ZC3H14,
DHX9, NUP98, NUP93, PSAP, LRPAP1, SYPL1, RFX4, APP, RFX2, IGFBP7, TXNIP, CLIC4, AP2A2, BRDT, BRD8, BRD2, SUPT20H, ANKLE2, ARHGAP28, MFGE8, OGDH, DAZL, H3-3B, H3-3A, CSNK1A1,
RAP1B, MYF5, MYF6, MYOD1, TFG, LRRC41, ATP5F1A, LMNA, SPTBN1, PHC2, H2AZ1, POLDIP3, YTHDF2, UBE2D3, VCF1, MBOAT7, CDCA7L, MORC2, LGALS3BP, NEK4, AURKC, ACADVL, SKAP2, ZHX3, FBXL5,
ATP5F1B, CLPB, NHERF1, NBPF1, TM9SF2, CMTM2, KPNA2, PPP2R1B, ZMYND12, ZMYND10, PBXIP1, BOLL, HDLBP, KARS1, ACLY, ACTR1A, CREM, TMSB10, QSOX1, GNPAT, BAG6, BAG5, TMPO, NAP1L1, CANX,
ABHD2, PTPA, PTGDS, PRAME, EXOSC3, SKP1, SUN1, MAEA, MAEL, AHCY, DDX4, DDX5, IPO4, IPO5, PLOD1, RAD21, SMG9, SF1, DDX39A, ACTB, STARD10, NOP56, MMP2, UBAP2L, WARS1,
NPAS2, MAN2B1, FSTL1, DPY19L2P2, UBB, UBC, NBR1, CASC3, TMX4, DAZAP2, NUP88, PKM, LAMP2, NONO, PARP1, EIF3C, EIF3D, TICAM2, ARL6IP1, MYCBPAP, ANKRD7, SQLE, NDUFAF3, PRKAR1A, TKT,
NDFIP1, LY6G5B, BTF3, AGBL5, AKAP8L, PSMA4, UBR4, CCNY, PIAS4, SDHA, SDHD, CAPZB, HMGB1, GEMIN4, EIF3L, EIF3A, EIF3E, DNAJB1, DNAJB6, SAE1, PPP1R3E, RBM8A, M6PR, NXF1, NXF3,
FAF2, GCN1, VPS35, PXN, TARDBP, HYOU1, CALD1, SYMPK, NPEPPS, RAB7A, HNRNPH1, HNRNPUL1, DCAF12, KLHL21, EI24, GLE1, COPB1, COPB2, GLB1L, SNX17, TMEM87A, NEFL, MMADHC, LCA5L, PLS3,
XPO1, SPARC, TBL2, PRDX6, PRDX3, PRDX1, ZC2HC1C, DEF8, ALDH1A1, ALDH1A2, RHOA, HIGD1A, POLR1B, ENG, SUGP2, SUGP1, TMED10, PITRM1, RNASE1, CCDC86, ACRBP, TOMM20, RPL31, BSDC1, CENPT,
DHX30, HACD3, NDUFB4, KANSL3, RFPL3S, SPAG6, P4HB, SPAG5, GABARAP, HARBI1, RNF38, INTS7, INTS6, TPP1, YME1L1, SURF4, STK31, DNAAF3, CLEC16A, MAP2K2, SCAP, CSNK2A1, LDHC, KDM5B, IFT122,
GRN, ATP1A1, ATG4B, HMG20A, MLF1, API5, VCP, TUBG1, DNAJA1, RNF138, ZFAND6, ZFAND5, ZFAND4, CHD4, CAP1, POLRMT, CORO7, BCAT1, HSP90B1, PPP1R2, CMTR1, DDX23, DDX20, STOML2, GNAS,
PTCD3, AGFG2, SLC44A2, C1S, TPX2, RNF4, CBY2, HIPK1, LARP1, EIF1, SINHCAF, RUVBL2, RPS3A, DRG1, TCP11, KIF2C, KIF2B, INSIG1, PLK1, NRDC, EFTUD2, DBF4, NISCH, CSNK1D, G6PD,
SERPINF1, SREBF1, WSB1, GANAB, ZWILCH, RGPD2, RGPD1, ACTL7A, ETNK2, RAB21, SHISA5, TMEM219, FBXW5, CCT6B, KAT7, GAPDH, SLC3A2, MS4A14, FSCN3, FSCN1, MBTPS1, EIF4G2, EIF4G1, TACC2, KIF20B,
RPL32, ATF4, SAMM50, GFPT1, SLC2A14, RPL23A, BSG, GSG1, TSC22D1, AMD1, IARS1, FGFR1, EIF5, EIF6, NT5C2, C16orf82, CSE1L, UNC45A, FHL5, ARHGEF12, PRMT2IP, RBM5, RBM4, RBMX, FBLN2,
VRK3, HSPH1, WASF1, WASF2, YWHAZ, ADAD1, SHCBP1L, WLS, CCT8, CCT2, CCT3, CCT7, CCT4, CCT5, STAG3, UBE2V2, PGAM1, HMGA1, RPL13A, LRPPRC, STAU1, RPLP0, SLC16A1, HIF1A, DDR1,
HADHB, HADHA, AP1M1, TKTL1, TKTL2, MATR3, ATG13, MCM7, MCM4, SQSTM1, CABS1, SLC25A44, FDXR, CRISP2, RNPS1, MFF, TNNT2, C11orf58, KPNB1, RTN3, RAB10, PCLAF, SEC23B, GAA, UGP2,
ATG9A, EHD1, CD164, TTC21A, PRMT5, PLIN3, TRIM36, ADO, MOV10, DDB1, FUCA1, CLU, ACTG1, SNORA29, ZNF207, QARS, ATP11A, RNH1, NPM1, PPP3R2, SCCPDH, SERP1, QRICH1, TERF2IP, MYO3A,
CUL4B, IMMT, RNF216, MED24, SEPTIN9, SEPTIN7, SEPTIN6, SEPTIN2, YARS1, SARAF, RAE1, KDELR2, INTS15, NELL2, RBM12, CYB5R3, BCAR1, CD99, GOLGA7, DNM2, TRAP1, LDHA, LDHB, DNM1L, SERPINH1,
RNF17, RNF10, TMEM212, IPO13, PSMA6, NDRG1, SRSF5, SRSF1, SRSF3, SRSF2, ZNF587, ZER1, TSSK6, SF3B3, PIGT, SWT1, AKAP1, AKAP3, CDK5RAP3, ATP6V1B2, NCSTN, BCAP29, SNRPN, DNAI1, IFITM2,
ARFGAP3, RAB4B, ATP6AP1, RBBP7, RBBP4, CCIN, SAXO1, TMEM97, RPS11, EIF4A1, EIF4A2, TLE4, LRWD1, MBD1, TUBA3C, TUBA3D, RAB11A, DHCR24, GUSB, VIM, AP2M1, GAPDHS, BBS1, CSDE1, VPS35L,
ARF3, ARF1, ARF4, RAB11FIP5, CD46, PAK6, MFSD2A, GKAP1, CLGN, SMARCA5, OLA1, CKB, CUL1, APMAP, HSP90AB1, PA2G4, SUMO2, RNF40, VAT1, MUL1, ZNF574, RPL15, TOMM34, RPL10, RPL13,
RPL18, MORF4L2, DTX2, NSF, ADGRG1, SYVN1, AMZ2, PPP2R1A, LEF1, IVNS1ABP, SF3A1, RANBP2, CAPRIN1, A2M, TRMT1, MARS1, MYOG, CNOT1, STK25, PIWIL2, PIWIL1, SPDYA, ATP5PB, NUP58, DHCR7,
PABPC1, SERBP1, CABYR, RSL24D1, PPM1G, CS, RMND5B, PPP1CC, SRP9, PPP2CA, HSBP1, COPA, GPR137, ATF7IP, PNPLA6, WBP11, FYTTD1, TNPO1, ACE2, NCAPD2, ARL8B, GYG1, CNTN1, TXNRD1, FBXO21,
IQGAP1, IQGAP2, CST3, ATP6V1G1, CYCS, DDX3X, DDX3Y, ALDH9A1, RPS27A, LAMA2, GPBP1L1, SPATA20, TSPAN3, TSPAN6, AP1G1, HSP90AA1, SCP2, PDCD6IP, ACTL6A, HSPA2, HSPA5, HSPA9, HSPA8, SRPK1, RPN1,
RPN2, ZNF600, RPS4X, PAPOLA, CYP51A1, SLC25A6, MED26, RPS7, RPS6, RPS3, RPS2, RPSA, RPL28, RPL21, TRIM37, TPP2, SLC2A5, SLC2A3, SLC2A1, SF3B2, ADD3, ADD1, IK, GOT2, STMN1,
ELOVL5, PEA15, BZW1, GMCL1, TPT1, APLP2, GK2, TKFC, DPY19L2, FKBP8, MAN2C1, GPX4, ROPN1L, YPEL5, EIF4E, EIF4B, SND1, USP1, USP2, APH1B, STAT1, FAAH, KRABD1, SELENOT, IGF2R,
CRTAP, CFD, SIDT2, ABCE1, PRKAR2A, MAGT1, VMP1, ERGIC3, ERGIC1, CALM3, DLGAP4, DLGAP5, CHMP5, JPT1, LRRC27, LRRC20, CFAP210, ALPL, GOLGA8F, GOLGA8A, PTPMT1, ATP5F1C, NPC2, DAG1, SGSM3,
KDM1A, BTG1, GGA3, PSMB7, PSMB2, PSMB1, LMBR1L, SELENOF, CIBAR1, SYCE1, ZPBP, ST7, RPL12, IFT88, GPATCH2, MTCH1, TTC29, IFT56, ENO4, FBXO15, BCLAF1, EPB41L3, EPB41L2, EPB41L5, PCNP,
PACRG, SAFB, NGLY1, LMX1A, CCNA1, DYNC1I2, LAMB2, MGP, ADSS2, GAS2L1, JPT2, ABI2, ABI1, TIMP1, ACACB, GLT8D1, EXD2, ELP3, ELP2, SPATA17, SPATA16, SPATA18, HLA-B, CITED1, ZNF410,
EZR, ABLIM1, RAB6A, SERF2, ALG8, INSL3, KLHL12, KLHL17, NOTCH2, GPHRB, LGMN, ADIPOR2, ADIPOR1, TPD52L3, USP9X, CATSPERE, KCTD10, SLC25A39, TUBA1C, PCID2, STOM, RTF2, EXOSC10, MOB4, LOXHD1,
CEP43, DHX29, ZFHX4, PFN2, SSX2IP, NFYC, ARCN1, HSPA4L, INTS11, LYPD4, CALCOCO1, CALCOCO2, RGS5, CD24, LSM4, MARCHF10, PLCD1, SOS1, SMARCC1, SLC38A7, SLC38A9, YBX1, POM121L4P, IDI1, UBXN11,
DAW1, HNRNPA3, TYMS, CTSA, CTSB, CTSF, PDPN, TMEM94, UBA2, PWP2, PENK, GNS, JARID2, IP6K2, ACOT13, GOLGA8DP, NR5A1, USP16, USP14, INPP1, UBAC2, RHBDD2, CHCHD2, RPL7A, ZNF512,
TSPYL6, NUDC, GSTA1, DYNLT1, SIGLEC14, CNBP, ETFRF1, SPMIP4, PLD3, TSLIG3A, RPSA2, SMIM14, KBTBD4, TSR1, TF, SRSF11, SRSF10, RWDD2B, GFM1, SLC4A2, DCTN2, DCTN4, RPS4Y1, ITGB1, HNRNPR,
C1QBP, HNRNPL, RAD54L, ABCB6, MKNK2, MKNK1, OSBP2, TBCCD1, CAMLG, TOM1L2, HLA-DQA1, ANKMY1, XBP1, C2orf42, TUG1, CDCA8, RELA, CRISPLD2, COPS8, COPS3, COPS5, IGF2, TEX10, ENO2, GPS1,
GLO1, TTC16, DALRD3, GTF2A1L, OBSL1, TP53I11, COL1A2, WAPL, EIF1B, WBP1, PCM1, RNF123, PDZRN3, DDX25, DIS3, BAP1, FBH1, MAPK1IP1L, CENPBD1P, CAPZA2, CAPZA1, TRPC4AP, RPL37A, NFATC4, SRRT,
ALKBH7, SNW1, CDK20, NRIP3, SH3GLB1, TEX19, TEKT3, SEC14L1, UPF1, AEBP1, SOD1, RANGAP1, VWA1, ISLR, NIT1, CARS2, MAPK1, VWA3B, SERPINA3, RUBCN, RAB5C, CSRNP2, BUB3, NUPR1, TMEM130,
TCP10L, PHF1, RPS24, RPS25, RPS23, RPS20, RPS29, PREB, SNAPC3, ODF1, UBE2G2, CEBPZ, APBB3, ATP6V1E2, PEBP1, CBX5, ERCC3, PFKL, SSR3, HM13, OXA1L, SLC12A4, DPM1, CHURC1, AFAP1L2,
PCMT1, SLAIN2, TMEM50A, TMED5, TMED2, ARPP19, HNRNPM, TADA3, CD59, SRP54, SPATA8, SPATA3, SPATA2, SPATA7, GTF3C5, CD99L2, EEA1, ARL2BP, OTUB1, DCAF8, POLR3H, DNMT1, TNP1, SLC6A16, HMGCS2,
ELAPOR1, OAZ3, RPL8, ITM2C, FSCB, HOOK1, IGHG1, ZSCAN18, WDR45, WDR46, C5orf24, TMEM67, ITM2B, ZNF540, FAM163A, RARS1, HDGFL1, NOP14, AMOTL2, VPS52, DNAJC10, DNAJC11, SUPT16H, KIAA0319L, HARS1,
DHX16, DHX15, NOX5, NAA20, TBC1D15, HSPA13, STAMBPL1, KIF9, CCDC74B, ESYT1, SLC9B1, NUTM1, FHIP1B, AQP5, FHL1, GATAD2A, ARL4A, TP53BP1, GLRX3, KLHL7, TCTN3, TCTN1, FATE1, UBQLN3, UBQLN1,
ULK4, UBQLNL, UBL3, SV2A, HSD17B12, ZNRF4, EFCAB6, PSMD8, PSMD6, DHDDS, COPS7B, CEP350, HDAC2, TRAPPC12, MAP3K11, CERS3, POLE3, SLFNL1, DKKL1, UBE2L3, PLAT, GTSE1, B2M, NOP2, TCEA2,
CNTF, PNN, ADNP, IGFBP5, NSUN4, BRD3, AKIRIN1, CSNK1G2, SRRM2, EFHC1, SPG7, MAU2, CUX1, LDLR, UBFD1, ACRV1, CAVIN3, FNDC4, KASH5, ATP6V0A1, MATN2, BDH2, FLVCR2, GGPS1, TMEM109,
FOXH1, STAT6, HLTF, MOGS, REC8, PHC1, H2AJ, NCAPG2, DPEP3, BAIAP2, ALDH18A1, GLB1, SAP130, APOE, PREPL, RNF19A, CCDC7, NDFIP2, HP, LETMD1, AURKA, PITPNA, LMNB2, MRPS27, JMJD4,
HS3ST1, ZNHIT3, TTYH2, TBPL1, ACE, MPZL1, CPD, TM9SF4, TM9SF3, MEPCE, ARIH2, CMTM3, CMTM6, GNG2, FUS, CLK1, CLK2, SPATA33, ELN, HSF1, RORA, ZNF473, KPNA6, KPNA5, KPNA3,
KPNA1, B4GALT3, PEDS1, TAF7, HMOX2, PRNP, PRND, ZNF672, LSR, LSS, PRSS54, VAPA, SPATA31G1, EIF4E2, WDR77, PRPF6, PIP4K2C, DEFB119, AIDA, NDC1, TRIM28, ATXN10, NAP1L4, ABHD8, USO1,
TBC1D23, ANKRD36, TBCK, BCKDK, PAOX, CRYBG3, TFIP11, LIMS1, CDH2, FAM53C, TIMP3, TIMP2, TSACC, DDX1, HLA-C, SLC7A5, NRBP1, RAB8A, FADS1, FADS2, CEP70, PRKRA, TSN, MST1, AP1S2,
CGGBP1, FUT8, DDX39B, PAFAH1B1, NAE1, USP32, USP34, SHMT2, PPFIBP2, SUPT7L, JUN, LTAP1, CTNND1, ATL3, PIN1, FSTL3, NUF2, IGHMBP2, RNF220, CDC42SE2, PUM1, TNFRSF10B, ERAL1, LCP1, OGA,
CEP170, NAPRT, NAT10, RPRD1A, RPRD1B, NCAPH, EIF3G, BCAS3, BNIP3L, LIMK2, CCDC74A, PTBP2, PTBP1, MYG1, RFC3, PIK3R3, REEP1, REEP6, ARL6IP5, SEC31A, LONP1, ABCD3, NUP133, NDUFAF7, TIMM50,
MSL3, PARPBP, MFN2, FAM117A, ATP6V0D1, PTPN1, PSMA2, GUCD1, AGPAT5, ANGEL1, EIF3CL, UBR7, CCNH, CCNI, NCKAP1, UAP1, PIAS2, TEX30, SMG7, FAM114A2, C22orf23, TOMM6, EIF3I, EIF3M, EIF3B,
EIF3F, MKKS, RNF149, RNF141, GRSF1, VPS37A, CAST, ADAM29, TMSB15A, ANXA2, ANXA6, MEST, MRGBP, PYGB, PMS1, PMS2, OSER1, SLC19A1, PGM1, CDC20, STAG3L1, VPS39, THY1, MMP15, RIOK3,
EGLN2, ETF1, GTF2A2, CSTF1, SOX30, PPP6R2, PPP6R1, LANCL1, HNRNPH3, PAIP2, GET1, TCF12, RPRD2, KLHL25, POLL, GGN, PRC1, PRCC, SPIN1, IFT57, LPP, JAM3, GALNT2, NLRP2, PSEN1,
C5orf47, NSFL1C, POFUT1, SNX14, SMTN, SPINT2, EEF1B2, BRAP, HAX1, NELFA, HACL1, APOA5, XPO5, XPO7, XPO6, SESN1, SESN3, BMERB1, NFX1, CIRBP, CCDC90B, PPP5C, MDN1, AMPD2, RUSF1,
PRDX4, CD34, ACADM, GALC, CSNK2B, SMARCB1, FXYD6, CHTF8, TSC2, GPRC5B, RCN2, RHOC, SMC4, TRAF2, METTL13, POLR1D, NR2F2, CEP41, CTTN, EIF2S3, CACUL1, OSBPL10, PODN, SET, PPP4R1,
PRSS23, CATSPERT, FARSB, SECISBP2, CCDC87, TOP2B, TOP2A, SNRNP70, TXNDC12, RHEB, EMC1, CENPU, NET1, DHX38, TRIB2, NDUFB5, MRRF, PHB1, RBM39, UGGT1, LYPLA1, SPAG9, C6orf89, P4HTM, CIZ1,
DERL1, MIR3124, RNF32, MYL6, MYLK, GORASP2, GORASP1, CCDC136, STK36, ASNS, PSMF1, UTP4, PRPS2, CAND1, PRPS1, LUZP6, SPPL2B, ATP2A2, RETREG3, RETREG2, RNF114, ZC3H15, SPHK2, DPYSL3, VCX,
PBX1, GARIN1B, CLCN7, DNAJA2, RNF139, DGLUCY, CTPS1, LGALS8, TAX1BP1, DR1, TTC3, MPI, ZFP36L1, ADH5, PPP1R7, RRP12, CDK16, HLA-DRB1, KRT75, U2SURP, PTK2, PTK7, DDX27, RAB3IP, DAXX,
AGFG1, MFAP3L, ACTR3, GDE1, HIPK4, NAPA, ATMIN, TMEM123, PELP1, ZNF692, COPZ1, RUVBL1, NUDCD3, IFI6, KIF22, TFRC, CCDC39, CFAP100, NECAP1, NECAP2, COPG1, PLK2, MAGED1, MAGED2, DPPA2,
TRIM41, DDOST, HMGN4, HMGN2, HMGN1, CPSF7, CPSF6, CPSF3, TTLL5, TTLL4, TTLL2, PSME3IP1, SAXO6, MDM2, VPS26A, OXCT2, MTA1, ZNF451, RGPD4, RAB2A, ACTL7B, PPP2R3C, SFMBT1, ZPBP2, STRADA,
TPM3, SH3RF2, CCT6A, CANT1, PER1, RPUSD3, ZNF616, G2E3, VARS1, RDH11, WDR54, EIF4G3, KIF20A, ADRM1, RPL38, RPL30, BUB1B, PPWD1, SDF4, CTNNAL1, SENP2, SENP1, SARS1, TRA2B, UBE2N,
NDUFA5, BIRC5, CRY2, HDIP1, H2BC1, HENMT1, SDCBP, SLC39A1, TP53TG3B, SCAF4, SCAF8, RBM6, CAD, ARSA, FBLN1, FBLN5, TRAM1, VAMP3, PLEKHB2, LZTFL1, ADAD2, FLII, SIRT3, PGAP2, CTNNB1,
WNK1, TOB1, LBR, LBH, SNX6, RPL27A, FABP3, PPP4R3B, MED15, MED16, MLEC, SLC30A9, SLC30A3, RAF1, NCBP2, PNISR, AP3D1, CLPTM1, CDC42, NUDT4, LARS1, RPLP2, SLC15A5, ABCF3, LRCH4,
TRAFD1, PEX19, TMEM198, GARIN3, GARIN4, FYRD1, FASTKD4, DCUN1D1, TES, MT-ATP8, OSBPL9, AADACL2, ATPAF1, AFAP1, LARS2, PSMC5, MARCHF6, MARCHF3, MARCHF8, WT1, PHB2, SPIDR, LUC7L2, SMA4, THRAP3,
GSTM3, TPST1, MCM6, MCM5, MCM2, PKMYT1, TMF1, CCDC62, CABLES2, RNF167, MRPL51, WDTC1, NF1, STRIP1, LASP1, ZNF816, SCARB2, SCARB1, DYNC1H1, CCNB2, PZP, LAMC1, HORMAD1, G3BP2, TNKS,
TESMIN, SERPINE2, TTC39A, PSD3, SLC25A3, RTN4, BUD23, WFS1, ELMO2, ATXN7L3, RAB18, RAB14, LMAN2L, TMEM248, ISG20L2, RPAP1, SEC23A, SON, NECTIN2, PDIA6, PDIA4, PDIA3, PDIA2, TSGA10, CRBN,
CRB1, SPATA31F1, CXXC1, THAP3, WHRN, DDX41, BTD, CROCC, TXNDC9, TXNDC2, HMGCR, RBPJ, NUP50, SPINK2, RSPH6A, NEK10, TRIM33, H2AC1, CD276, CELF1, ADAM32, DEDD, GNL3, GNL2, GNL1,
DYRK1B, MTDH, COQ8A, ASF1B, LMAN2, ZNF200, IDH1, GLYR1, CTR9, TRO, SLC26A8, ARFGAP2, VCY1B, BNIP2, AKAP12, IMPDH2, RPL23AP53, C1orf56, RPL41, RACGAP1, FGD5, KEAP1, POLA2, CUL4A, MAPRE1,
NR1H2, MED21, PARP6, KDELR1, ST13, SPOCK1, SPOCK2, SEC23IP, WIPI2, ATP6V1F, DTL, ATP6V1H, RBM14, MVP, ALB, ZNF10, ZC3H11A, CYB5R2, GOLGA4, SLCO3A1, RAD23B, RAD23A, TIMM23, CFL1, PLEKHG4,
RNF14, RNF11, STK40, CCDC117, CCDC110, IPO11, UQCRC2, RETSAT, KHDRBS1, GJA1, KDM3A, FER1L6, SMOC2, MYBL2, TUFM, MYCBP, NDRG4, SRSF7, CISD1, TIPARP, PIGG, PIGS, PIGV, NTRK3, SAP18,
PTOV1, CRY1, MLH1, AKAP4, TUBE1, CETN3, DNAJC8, DNAJC4, SORT1, PMPCB, PMPCA, NUCLEOLIN, GUK1, GUCA1A, CARS1, SYCP1, ADAM3A, SHC1, DPF2, RPL36A, SZRD1, PPP1R15B, ZRANB2, PCOLCE, SNRPA,
PRKAG1, PTTG1, E2F3, EEF2, LIPG, ARFGAP1, COX7A2, MTHFD1, RTCB, AP1B1, FAM170A, GTF3C3, GTF3C2, ATP6AP2, NARS1, NARF, GSPT1, RALGPS2, TOLLIP, PPP2R5C, CAPN11, THUMPD1, THUMPD3, SYNJ2, PCDHA9,
UBAP2, UBAP1, GNAI2, GNAI3, RPS13, RPS10, RPS15, RPS19, RPS18, PTPRF, IFIT5, MAP1LC3B, GIGYF2, C5orf58, REXO2, SLC25A19, TUBA3E, STAR, MRFAP1, IRF7, ZBTB17, TEX101, DDX19B, CMTM7, DMTF1,
TNFRSF1A, WASL, DAP, LRP12, BBS9, ARF6, RAB11FIP4, CDC37L1, SUB1, ARGLU1, SMARCA4, COL6A3, CUL2, CUL3, MRPL3, CYB561A3, LDHAL6B, CATSPER1, CATSPERG, CIAPIN1, PTP4A1, HEMK1, UQCC1, POLR2E, POLR2B,
ITFG1, TMEM230, ANKHD1, WASHC1, SUMO1, GOLGA7B, SGK1, ACP2, NT5C3A, MIR1244-1, MTMR6, MTMR2, FARP2, SCYL1, PRKCA, PRKCZ, RER1, CCDC92, SETDB1, RPL14, RPL17, RPL19, OXR1, RB1CC1, UBXN4,
TPTE, MYH11, REC114, PGD, PDE1A, DYM, SF3A3, RANBP9, RANBP6, RANBP3, TMEM9, MC1R, TMEM38B, HNRNPA2B1, RSRP1, OAT, COG8, COG2, COG1, CHTOP, COG4, C1QL3, RFWD3, DESI2, SART3,
RARS2, FAM186B, RNF26, ANKRD28, MYOF, CNOT2, CNOT7, GNPDA1, SLC12A6, LEPROTL1, SLC11A2, TUBB2B, PIWIL4, TCF25, NELFCD, GABARAPL2, PSME3, CLSTN3, CDS2, OVOL1, GSN, XRN2, PABPC3, PABPC4, PPME1,
CTNNBL1, NFATC3, IDE, ORC2, ORC1, GARIN5A, SH2B1, RGS22, UTS2, CYB5B, THOC5, GTSF1, MTMR14, POR, RBM42, C7, VCX3B, VCX3A, PPP1CB, ZYX, NUCB1, HSDL1, ARPC3, ARPC5, LAP3,
CDC50A, CMAS, SAMD12, TEX2, STARD3, DDX17, DDX18, ARFIP2, COXFA4L3, MSH2, MSH6, LRRC73, RAI14, PHTF1, NPIPB3, SLC35A4, SLC35A2, TOX4, TNPO3, METTL3, HCFC2, ROPN1, MOV10L1, SMCP, TTC7A,
ANKRD13A, SLC41A3, MCM3, CCDC47, COASY, FBXO24, FAM107B, PCMTD2, SIVA1, TOR1AIP1, KIFAP3, HSD11B1L, METAP1, MRPS35, MRPS31, NDUFV1, LAMA1, LAMA3, LAMA5, TEX264, VSIG1, SPATC1, CCHCR1, MAGI1, LY6E,
SPATA22, C11orf71, CFAP300, THBS3, DOK7, DOK5, ODAD2, ARMC5, CEP85, HNRNPDL, TTK, TMEM263, SRPK2, PES1, TMEM43, PAPOLB, WDR62, ASRGL1, SKIC8, SLC25A1, SLC25A5, SLC25A4, KIF5C, IARS2, USP44
